Organism: Homo sapiens
Source: ChEA3 tissue library, urinary
Content: genes co-expressed with the factor in samples of this tissue

Co-expressed genes (300):
DCP2, SMAD9, KLF12, SMAD5, PYGO1, JMY, PANK3, RMND5A, ARL5B, SMAD4, NSD1, ACVR2B, ZZZ3, PELI2, STAG2, RLIM, FZD3, KLHDC10, SEMA3D, KLHL11, RBAK, ZBTB34, MIB1, ZNF770, SESN3,
LATS1, KBTBD6, TMEM170B, CCNT1, SCAF8, RFX3, ZFX, CBX5, PDZD8, HS3ST3B1, MRPS30, PCM1, N4BP2, LRP6, RBM12B, ALG10B, CSRNP3, ETNK1, ZNF678, DACH1, ADGRL3, MGA, PRTG, CACHD1, THAP12,
ZNF594, BCLAF1, ZNF260, PPP4R3A, GDF11, IL17RD, PUM1, RAB11FIP2, CDON, PCDH9, ZNF644, TMED8, DENND5B, MAP3K1, RAP2A, NHLRC2, NAA16, DPY19L3, GXYLT1, JADE3, QKI, FLVCR1, RABEP1, ADGRL2, UNC5C,
CREBZF, TIA1, TNKS, CHD1, SOCS4, RO60, FEM1B, ID4, ZNF518B, FAT3, SPAST, POU2F1, PPP1R9A, PHF3, SCUBE3, NAALAD2, DOK6, SP4, PLAG1, ZNF214, ZYG11B, SF3B1, LAMA1, KAT6A, PPP4R2,
APC, ZNF84, SDK2, RBM12, FRAS1, CTDSPL2, FAM117B, CCP110, ZC3H11A, PURB, OTUD3, ZNF704, ZNF106, PTAR1, DICER1, FAM8A1, MED23, ZNF286A, TEX15, EPHA7, KLHL9, POLR2M, CCDC117, ROBO2, ZFP1,
ZFYVE16, RBM26, WNK3, AFDN, GPBP1, PNMA8A, ERBB4, APPBP2, SLC35B4, BMP7, ZNF772, OPCML, SMIM13, RP11-420K14.1, SIKE1, SMARCAD1, ZNF614, DZIP1, RC3H2, KLHL14, ZNF181, TMPO, SP3, CADM1, PCNX1,
PHF6, MIER3, EML4, LIN7C, KIF1B, CHML, ZDHHC17, ZNF627, NOTCH2, ZCCHC14, PIK3C2A, RB1CC1, PPM1A, C5orf24, SENP6, WT1, FREM1, KCTD12, MTX3, KRR1, ZNF543, ZNF300, UBE4A, HIC2, GUCY1B1,
BMI1, DCAF16, GPC3, ZNF507, PRP4K, MYO9A, PTPRG, ZFP30, ZNF12, USP37, ARHGAP5, EPHA4, NOP56, ZNF776, TUT4, RSBN1, ZSCAN12, GTF3C4, ZBTB44, UBE2W, FOXO3, FNDC3A, DOCK7, SKIDA1, RNF169,
PLCH1, PIBF1, FBN2, RBM39, RBBP4, ZNF354C, BCL2, KDM3B, ATP8A1, TCF12, NEO1, TOGARAM1, FAT4, FREM2, RP11-332G1.1, CASD1, USP1, PHIP, LSM11, VIRMA, WIZP1, SFPQ, ZNF184, PDS5B, DDX6,
ALMS1, REST, QSER1, ZMYM3, FAM169A, MTMR4, BCOR, VMA21, DNMT3A, SLC16A10, MSANTD4, GRIN2A, MYH10, RP11-317N8.4, RLF, LEMD3, H3P44, SPECC1L, MSH6, RSBN1L, WDR33, CNOT6, CAND1, SUV39H2, AGTPBP1,
SPTB, ZDBF2, RP11-419L20.2, MATR3, UBTD2, PCDH18, CNOT7, CEP290, RPL7P21, RP11-182N22.7, ZNF189, CEP57, PTGR3, USP38, CCDC8, ALDH1A2, ZBTB5, FAM231B, RPS4XP8, ERCC6L2, RP11-293B20.2, ICE2, ZPR1, RIF1, ZNF318,
LCORL, KIDINS220, RBM27, LIFR, PRPF39, ZNF197, TCAF1, ZNF555, SENP5, CEP97, ZNF334, AFF3, YY1, ZBTB37, LL0XNC01-221F2.2, ZBTB33, CTC-303L1.1, ZBTB26, TP53BP1, DCAF13P3, ZNF724, PBRM1, RPL5P20, CECR2, FANCM

Transcription factor: ZBTB10 (zinc finger and BTB domain containing 10)
